Organism: Mus musculus
Source: MSigDB 2026.2.Mm, Mammalian Phenotype Ontology

Members (43):
- Arl4d (ADP-ribosylation factor-like 4D)
- Atp5if1 (ATP synthase inhibitory factor subunit 1)
- AW112010 (expressed sequence AW112010)
- Btbd8 (BTB domain containing 8)
- Ccl2 (C-C motif chemokine ligand 2)
- Ccr2 (C-C motif chemokine receptor 2)
- Ccr5 (C-C motif chemokine receptor 5)
- Cd209b (CD209b antigen)
- Ct55 (cancer/testis antigen 55)
- Ebi3 (Epstein-Barr virus induced gene 3)
- Ffar2 (free fatty acid receptor 2)
- Gm16685 (predicted gene, 16685)
- Gpr15lg (G protein coupled receptor 15 ligand)
- Gpr35 (G protein-coupled receptor 35)
- Icam1 (intercellular adhesion molecule 1)
- Ier3 (immediate early response 3)
- Ighg2c (immunoglobulin heavy constant gamma 2C)
- Il17f (interleukin 17F)
- Il17rb (interleukin 17 receptor B)
- Il1rl2 (interleukin 1 receptor-like 2)
- Il23a (interleukin 23, alpha subunit p19)
- Il23r (interleukin 23 receptor)
- Il25 (interleukin 25)
- Il36g (interleukin 36G)
- Il6st (interleukin 6 signal transducer)
- Mir511 (microRNA 511)
- Mmp9 (matrix metallopeptidase 9)
- Muc4 (mucin 4)
- Ncapd2 (non-SMC condensin I complex, subunit D2)
- Nlrp3 (NLR family, pyrin domain containing 3)
- Nos2 (nitric oxide synthase 2, inducible)
- Rag1 (recombination activating 1)
- Rasgrp4 (RAS guanyl releasing protein 4)
- Retnla (resistin like alpha)
- Retnlb (resistin like beta)
- Slc15a4 (solute carrier family 15, member 4)
- Stx2 (syntaxin 2)
- Tert (telomerase reverse transcriptase)
- Ticam1 (TIR domain containing adaptor molecule 1)
- Tnfrsf14 (tumor necrosis factor receptor superfamily, member 14 (herpesvirus entry mediator))
- Tpsg1 (tryptase gamma 1)
- Trim31 (tripartite motif-containing 31)
- Vsig4 (V-set and immunoglobulin domain containing 4)

Set: MP_DECREASED_SUSCEPTIBILITY_TO_INDUCED_COLITIS
decreased severity or induction threshold of colitis upon treatment of an organism with intestinal inflammation agents such as dextran sodium sulfate (DSS)
Exact source: MP:0008539
